Curated gene-disease associations, DisGeNET
Organism: Homo sapiens
Each line gives the genes, then the name.

DIAPH3 -> AUDITORY NEUROPATHY, AUTOSOMAL DOMINANT, 1
TSHZ1, FOXI3 -> AURAL ATRESIA, CONGENITAL
PLCB4 -> AURICULOCONDYLAR SYNDROME 2
EDN1 -> AURICULOCONDYLAR SYNDROME 3
SH2B1 -> AUTISM, SUSCEPTIBILITY TO, 14A
SLC9A9 -> AUTISM, SUSCEPTIBILITY TO, 16
SHANK2 -> AUTISM, SUSCEPTIBILITY TO, 17
CHD8 -> AUTISM, SUSCEPTIBILITY TO, 18
PTCHD1 -> AUTISM, SUSCEPTIBILITY TO, X-LINKED 4
RPL10 -> AUTISM, SUSCEPTIBILITY TO, X-LINKED 5
TMLHE -> AUTISM, SUSCEPTIBILITY TO, X-LINKED 6
NLGN3 -> AUTISM, X-LINKED, SUSCEPTIBILITY TO, 1 (finding)
NLGN4X -> AUTISM, X-LINKED, SUSCEPTIBILITY TO, 2 (finding)
STAT3 -> AUTOIMMUNE DISEASE, MULTISYSTEM, INFANTILE-ONSET, 1
ZAP70 -> AUTOIMMUNE DISEASE, MULTISYSTEM, INFANTILE-ONSET, 2
ITCH -> AUTOIMMUNE DISEASE, MULTISYSTEM, WITH FACIAL DYSMORPHISM
FOXD3 -> AUTOIMMUNE DISEASE, SUSCEPTIBILITY TO, 1
SIAE -> AUTOIMMUNE DISEASE, SUSCEPTIBILITY TO, 6
COPA -> AUTOIMMUNE INTERSTITIAL LUNG, JOINT, AND KIDNEY DISEASE
PRKCD -> AUTOIMMUNE LYMPHOPROLIFERATIVE SYNDROME, TYPE III
AIRE -> AUTOIMMUNE POLYENDOCRINOPATHY SYNDROME, TYPE I, WITH REVERSIBLE METAPHYSEAL DYSPLASIA
NLRP1 -> AUTOINFLAMMATION WITH ARTHRITIS AND DYSKERATOSIS
NLRC4 -> AUTOINFLAMMATION WITH INFANTILE ENTEROCOLITIS
PLCG2 -> AUTOINFLAMMATION, ANTIBODY DEFICIENCY, AND IMMUNE DYSREGULATION, PLCG2-ASSOCIATED
TNFAIP3 -> AUTOINFLAMMATORY SYNDROME, FAMILIAL, BEHCET-LIKE
COL2A1, TRPV4 -> AVASCULAR NECROSIS OF FEMORAL HEAD, PRIMARY, 1
TRPV4, COL2A1 -> AVASCULAR NECROSIS OF FEMORAL HEAD, PRIMARY, 2
FOXC1, COL4A1 -> AXENFELD-RIEGER SYNDROME, TYPE 3
FGD1 -> Aarskog syndrome
RPS24 -> Aase syndrome
IFNA2 -> Abdominal Pain
PPARA -> Abdominal obesity metabolic syndrome
APC, CTNNB1, GCG -> Aberrant Crypt Foci
MTTP -> Abetalipoproteinemia
TMX2 -> Abnormal cortical gyration
SLC5A6 -> Abnormal immunoglobulin level
HNF1B -> Abnormal renal morphology
PRR12 -> Abnormality iris morphology
MED12L -> Abnormality of abdomen morphology
RAC3 -> Abnormality of brain morphology
